microRNA set: USP33
Species: Homo sapiens
Database: miEAA, NPInter precursor

microRNAs (2):
- hsa-mir-448
- hsa-mir-6807
